Cimex lectularius: curated Gene Ontology annotations
Source: UniProt-GOA
Evidence codes: IDA direct assay; NAS non-traceable author statement

extracellular region (cellular component, GO:0005576)
- O76745 (Nitrophorin Cim l NP): located in, IDA PMID:16417223; located in, IDA PMID:9716517
- APY (Apyrase): located in, NAS PMID:9804829

calcium-dependent ATPase activity (molecular function, GO:0030899)
- APY: enables, IDA PMID:9804829

heme binding (molecular function, GO:0020037)
- O76745: enables, IDA PMID:15637157; enables, IDA PMID:9716517

iron ion binding (molecular function, GO:0005506)
- O76745: enables, IDA PMID:15637157

nucleoside diphosphate phosphatase activity (molecular function, GO:0017110)
- APY: enables, IDA PMID:9804829

negative regulation of blood coagulation (biological process, GO:0030195)
- APY: involved in, NAS PMID:9804829

nitric oxide transport (biological process, GO:0030185)
- O76745: involved in, IDA PMID:15637157
